negative regulation of cell-cell adhesion mediated by cadherin
Homo sapiens, Gene Ontology annotations

Any process that stops, prevents, or reduces the frequency, rate or extent of cell-cell adhesion mediated by cadherin.

Identifier: GO:2000048
Parent terms: is a negative regulation of cell-cell adhesion; is a regulation of cell-cell adhesion mediated by cadherin
Regulates: negatively regulates cell-cell adhesion mediated by cadherin
Aspect: biological process
Evidence codes: IBA biological aspect of ancestor; IDA direct assay; IMP mutant phenotype; TAS traceable author statement

Genes annotated directly (11):
- BMP6 (bone morphogenetic protein 6): involved in, IDA (occurs in endothelial cell of umbilical vein) PMID:26598555
- EPCAM (epithelial cell adhesion molecule): involved in, IDA PMID:9382878
- MAD2L2 (mitotic arrest deficient 2 like 2): involved in, IMP PMID:19443654
- NEXMIF (neurite extension and migration factor): involved in, IBA
- NOTCH1 (notch receptor 1): involved in, IMP (has input CDH1) PMID:17984306
- NOTCH4 (notch receptor 4): involved in, IMP (has input CDH1) PMID:17984306
- PLG (plasminogen): involved in, TAS PMID:17203182
- PPM1F (protein phosphatase, Mg2+/Mn2+ dependent 1F): involved in, IMP PMID:24338362
- RGCC (regulator of cell cycle): acts upstream of, IDA PMID:19158077 | involved in, IDA PMID:21307346
- TGFB1 (transforming growth factor beta 1): involved in, IDA PMID:18593713
- VEGFA (vascular endothelial growth factor A): involved in, IDA (occurs in endothelial cell of umbilical vein) PMID:26598555
